Set: Disorders of external ear
Species: Homo sapiens
Database: Enrichr library PheWeb 2019
Set type: genes mapped to variants associated with a trait
Resource: http://pheweb.sph.umich.edu/

Genes (28):
PSD3 CSMD1 ENSG00000265264 WWOX DYNC2H1 UNCX PCNT TNKS CASZ1 POF1B MICALL2 DIP2A NXN MAGEA10 FREM1 LONRF3 PSMD14 ADCY5 GRAMD1B CCSER1 PLA2G4A ZCCHC12 DNHD1 TANK KCNN2
ETAA1 FBXW7 KIAA1210
